Disease: Somatosensory Disorders
Species: Homo sapiens
Database: Rat Genome Database disease ontology annotations
Description: Disorders of sensory information received from superficial and deep regions of the body. The somatosensory system conveys neural impulses which pertain to proprioception, tactile sensation, thermal sensation, pressure sensation, and pain. PERIPHERAL NERVOUS SYSTEM DISEASES; SPINAL CORD DISEASES; and BRAIN DISEASES may be associated with impaired or abnormal somatic sensation.
Identifier: DOID:9008625
Synonyms: Light Touch Sensation Impairment; Pain Sensation Diminished; Pinprick Sensation Diminished; Position Sense Disorder; Proprioceptive Disorder; Somatic Sensation Disorder
Parent terms: is a sensory system disease
Child terms with annotated genes: sensory system cancer (850); Hyperalgesia (215); Paresthesia (24); Hypesthesia (3); Hypoalgesia (2); Distal Arthrogryposis, with Impaired Proprioception and Touch (1); Hyperesthesia (1)
Further genes annotated only to more specific terms: 1081
Evidence codes: EXP inferred from experiment

Genes annotated directly (2):
- CSF3 (colony stimulating factor 3): EXP from CTD PMID:7543699
- TTPA (alpha tocopherol transfer protein): EXP from CTD PMID:10896705
